BL6983 (ZBTB40)
Homo sapiens, Harmonizome dataset NURSA Protein Complexes

Set type: protein complex
Association: protein-protein complex associations by identification of protein in complex recovered using IP-MS
Measurement: protein complex by immuno-precipitation followed by mass spectrometry

Genes (178):
ACTC1, ANLN, ATF7IP, BAG3, BAG6, BDP1, C4B, CCAR2, CCT2, CCT5, CCT7, CCT8, CHD8, CLASP1, CSE1L, CTNND1, CTTNBP2NL, DBT, DCD, DCP1A, DDB1, DDX17, DDX19A, DDX39A, DDX3Y,
DDX5, DLAT, DLST, DNAH2, DSP, DYNLL1, DYNLL2, EDC3, EEF1A1, EEF1A2, EEF1G, EHMT1, EHMT2, EIF4A2, EIF4A3, EIF4G1, ELOB, ELOC, EML2, EML4, EPB41L2, ERH, FBXO28, FHL3, FKBP15,
FMNL1, FMNL3, GABPA, GABPB1, GATAD2B, GET4, GTF2I, GTF3C3, GTF3C4, GTF3C5, H2AC7, H2AC8, H4C16, HCFC1, HDLBP, HELLS, HLTF, HNRNPK, HNRNPM, HNRNPU, HSP90AA1, HSP90AB1, HSPA1B, HSPA1L, HSPA2,
HSPA5, HSPA6, HSPA8, HSPB1, IQGAP1, IRF2BP2, ITLN1, KIF23, KIF2C, KIFC1, KNSTRN, LMNA, LRRC10, MAD1L1, MAP4, MATR3, MDC1, MKI67, MLH1, MSH2, MSH6, NEB, NOLC1, NRBP1, NUCLEOLIN,
NUMA1, NUP93, OGDH, PARP1, PARP9, PATL1, PCBP1, PCBP2, PDS5A, PKD1, POLR3K, POU2F3, PRDX1, PRMT5, PSME3, PTBP1, RACGAP1, RAD50, RANGAP1, RAVER1, RFC2, RFC3, RIF1, RPA3, RPRD2,
RPS27A, RPS3A, RPS4Y1, RUVBL1, RUVBL2, SACS, SCAF8, SEC16A, SEPTIN9, SET, SETDB1, SETMAR, SF3B6, SFPQ, SLTM, SMARCA5, SNRPD1, SNRPD3, SNU13, SNX2, SPAG5, STRN3, STXBP3, TACC3, TARDBP,
TASOR2, TCOF1, TOP2A, TPX2, TRIM21, TRIM28, TRIP13, TRMT112, TSC22D2, TSC22D4, TTF2, TUBA1B, TUBA1C, TUBA3E, TUBB, TUBB2A, TUBB4B, TUBB6, TUBB7P, TXN, UBA52, UBTF, WASHC2A, WASHC5, WDCP,
WIZ, ZBTB11, ZBTB40
